cellular response to cytokine stimulus
Danio rerio, Gene Ontology annotations

Any process that results in a change in state or activity of a cell (in terms of movement, secretion, enzyme production, gene expression, etc.) as a result of a cytokine stimulus.

Identifier: GO:0071345
Parent terms: is a response to cytokine
Child terms with annotated genes: cytokine-mediated signaling pathway (107); cellular response to macrophage colony-stimulating factor stimulus (2); cellular response to erythropoietin (2); cellular response to stem cell factor stimulus (2); cellular response to type II interferon (2); cellular response to interleukin-1 (3); cellular response to interleukin-12 (1); cellular response to interleukin-6 (2); cellular response to tumor necrosis factor (11); cellular response to type I interferon (3); cellular response to interleukin-17 (8); cellular response to interleukin-7 (1); cellular response to chemokine (34)
Aspect: biological process
Evidence codes: IBA biological aspect of ancestor; IEA electronic annotation; ISS sequence or structural similarity

Genes annotated directly (4):
- ifit11 (interferon-induced protein with tetratricopeptide repeats 11): involved in, IBA
- ifit12 (interferon-induced protein with tetratricopeptide repeats 12): involved in, IBA
- ifit15 (interferon-induced protein with tetratricopeptide repeats 15): involved in, IBA
- foxh1 (forkhead box H1): involved in, ISS

Genes annotated directly: involved in, IEA (8):
- ccr2 (C-C motif chemokine receptor 2)
- ccr8.1 (C-C motif chemokine receptor 8.1)
- ccr8.2 (C-C motif chemokine receptor 8.2)
- dapk1 (death associated protein kinase 1)
- irak1 (interleukin 1 receptor associated kinase 1)
- nfkbiaa (nuclear factor of kappa light polypeptide gene enhancer in B-cells inhibitor, alpha a)
- si:cabz01093077.1 (si:cabz01093077.1)
- si:ch211-207g17.3 (si:ch211-207g17.3)

Further genes annotated to more specific terms (107):
ifngr1, irf5, kitb, sbno2a, epob, socs5b, il4r.2, il21r.2, traf3ip2l, si:dkeyp-75h12.7, stat2, stat3, sh2b3, il6r, ackr3a, ripor2, lifra, xcr1b.3, csf1ra, il4r.1, il1rap, il17ra1a, jagn1b, il2rgb, ccr12b.2,
rxfp3.3a2, stat1b, socs2, traf2b, smpd4, xcr1a.1, il21r.1, edar, jagn1a, adipor1a, cxcr5, il1rapl1a, il17rd, prlra, cxcr3.3, traf2a, il1rapl2, f3b, il12bb, il20ra, csf1rb, cxcl8b.1, ccr6a, irak3, cxcr1,
crfb2, ccr12a, ccr11.1, cxcr3.2, ccr9a, si:ch211-112c15.8, traf3ip2b, traf1, il7r, lifrb, cxcr2, sbno2b, rxfp3.3a3, ifnphi3, jak3, zmp:0000001127, prlrb, ikbkb, ifng1r, wu:fl23c11, cxcr3.1, cntf, si:ch211-207e14.4, stat4, chuk,
ccr6b, il2rb, txndc17, ccr9b, cd44a, zmp:0000000936, kita, il12ba, ackr4b, ccr12b.1, lrch1, il11ra, lepr, cd44b, rxfp3.2a, jak1, il17rel, gpr75, ackr4a, il17rc, epoa, si:dkey-92i15.4, il16, nsmaf, il17rb,
rxfp3.3a1, socs4, xcr1b.1, rbmx, traf3ip2a, tnfrsf18, tnfrsf11a
